endomyocardial fibrosis
Rattus norvegicus, Rat Genome Database disease ontology annotations

A condition characterized by the thickening of the ventricular ENDOCARDIUM and subendocardium (MYOCARDIUM), seen mostly in children and young adults in the TROPICAL CLIMATE. The fibrous tissue extends from the apex toward and often involves the HEART VALVES causing restrictive blood flow into the respective ventricles (CARDIOMYOPATHY, RESTRICTIVE).

Identifier: DOID:12932
Synonyms: African endomyocardial fibrosis; Becker's disease; Endomyocardial Fibroses; endomyocardial sclerosis; obscure African cardiomyopathy
Parent terms: is a cardiomyopathy; is a restrictive cardiomyopathy
Evidence codes: IDA direct assay; IEP expression pattern; IMP mutant phenotype; ISO sequence orthology

Genes annotated directly (19):
- Uts2 (urotensin 2): IEP PMID:17184580
- Adrb1 (adrenoceptor beta 1): ISO from CTD PMID:14502278
- Uts2r (urotensin 2 receptor): IMP PMID:16919371
- Fndc5 (fibronectin type III domain containing 5): ISO from CTD PMID:30703374
- Ace2 (angiotensin converting enzyme 2): ISO from CTD PMID:19221212
- Ccl2 (C-C motif chemokine ligand 2): IEP PMID:14967845
- Tgfb1 (transforming growth factor, beta 1): ISO from CTD PMID:25450231
- Sirt6 (sirtuin 6): ISO from CTD PMID:34713381
- Ccn2 (cellular communication network factor 2): IDA PMID:19902320; IEP PMID:19293040
- Agt (angiotensinogen): ISO from CTD PMID:25139994
- Klf15 (KLF transcription factor 15): ISO from CTD PMID:34310909
- Pnpla2 (patatin like domain 2, triacylglycerol lipase): ISO from CTD PMID:35218467
- Cxcl12 (C-X-C motif chemokine ligand 12): ISO from CTD PMID:34310909
- Col3a1 (collagen type III alpha 1 chain): ISO from CTD PMID:11300427
- Ace (angiotensin I converting enzyme): IEP PMID:12131554
- Mir125b2 (microRNA 125b-2): ISO from CTD PMID:29122578
- Sirt4 (sirtuin 4): ISO from CTD PMID:27099261
- Vwf (von Willebrand factor): treatment, IEP PMID:14762664
- Igf2r (insulin-like growth factor 2 receptor): ISO from CTD PMID:30450786
